GO term: defense response to Gram-positive bacterium
Species: Xenopus laevis
Database: Gene Ontology annotations
Description: Reactions triggered in response to the presence of a Gram-positive bacterium that act to protect the cell or organism.
Identifier: GO:0050830
Synonyms: defence response to Gram-positive bacteria; defence response to Gram-positive bacterium; defense response to Gram-positive bacteria
Parent terms: is a defense response to bacterium
Aspect: biological process
Evidence codes: ISS sequence or structural similarity

Genes annotated directly (1):
- ppp1r11.L (protein phosphatase 1 regulatory inhibitor subunit 11 L homeolog): acts upstream of or within, ISS
